Gene set: lipid droplet (GO:0005811)
Species: Danio rerio
Database: FishEnrichr library GO Cellular Component 2018
Set type: genes annotated to a Gene Ontology cellular component

Genes (18):
- cidea (cell death inducing DFFA like effector a)
- cideb (cell death inducing DFFA like effector b)
- cidec (cell death inducing DFFA like effector c)
- dffa (DNA fragmentation factor subunit alpha)
- dhrs3a (dehydrogenase/reductase 3a)
- dhrs3b (dehydrogenase/reductase 3b)
- ldah (lipid droplet associated hydrolase)
- pnpla2 (patatin-like phospholipase domain containing 2)
- pnpla3 (patatin-like phospholipase domain containing 3)
- rdh10a (retinol dehydrogenase 10a)
- rdh10b (retinol dehydrogenase 10b)
- rdh20 (retinol dehydrogenase 20)
- sccpdha.1 (saccharopine dehydrogenase a, tandem duplicate 1)
- sccpdha.2 (saccharopine dehydrogenase a, tandem duplicate 2)
- sccpdhb (saccharopine dehydrogenase b)
- sdr16c5a (short chain dehydrogenase/reductase family 16C, member 5a)
- sdr16c5b (short chain dehydrogenase/reductase family 16C, member 5b)
- si:dkey-221h15
